Organism: Homo sapiens
Source: Harmonizome dataset DrugBank Drug Targets
Set type: drug
Association: protein-drug associations by manual literature curation
Measurement: association by literature curation

Genes (16):
SLC16A2, SLCO1A2, SERPINA7, TTR, SLCO1B3, SLCO1C1, THRB, CYP2C8, ABCB1, ALB, SLCO4C1, SLC7A5, THRA, CYP3A4, SLCO4A1, SLCO1B1

Set: Levothyroxine
Link: http://www.drugbank.ca/drugs/DB00451
